# CCDC115-CDG

Organism: Homo sapiens
Source: GenCC gene-disease validity submissions

Genes (1):
- VMA22 (vacuolar ATPase assembly factor VMA22): moderate (autosomal recessive, ClinGen) PMID:16378758 PMID:26833332; strong (autosomal recessive, Labcorp Genetics (formerly Invitae)) PMID:26833332 PMID:29759592; strong (autosomal recessive, Laboratory for Molecular Medicine); supportive (autosomal recessive, Orphanet) PMID:26833332; 1 more

Identifier: MONDO:0014789
